tibial levator muscle cell
Drosophila melanogaster, FlyBase phenotype annotations (phenotypic class, or the anatomical structure affected)

Any muscle cell (FBbt:00005074) that is part of some tibial levator muscle (FBbt:00058852).

Identifier: FBbt:00003329
Synonyms: tibial extensor muscle cell; tilm cell
Parent terms: is a muscle cell of leg levator muscle; is a muscle cell of leg extensor muscle; part of tibial levator muscle

Genes whose perturbation gives this phenotype (1):
- TfAP-2 (Transcription factor AP-2): TfAP-2<10> PMID:11262226
